Organism: Mus musculus
Source: miEAA, NPInter mature

microRNAs (3):
- mmu-miR-28a-5p
- mmu-miR-340-5p
- mmu-miR-362-5p

microRNA set: Abca5
